Disease: Weill-Marchesani syndrome 2
Species: Rattus norvegicus
Database: Rat Genome Database disease ontology annotations
Description: A Weill-Marchesani syndrome that has material basis in heterozygous mutation in the FBN1 gene on chromosome 15q21.
Identifier: DOID:0061274
Synonyms: GEMMS; GEMSS Syndrome; Glaucoma, Ectopia, Microspherophakia, Stiff joints, Short stature syndrome; Glaucoma-Lens Ectopia-Microspherophakia-Stiffness-Shortness Syndrome; WEILL-MARCHESANI SYNDROME 2, DOMINANT; Weill Marchesani syndrome, autosomal dominant
Parent terms: is a Weill-Marchesani syndrome; is a autosomal dominant disease; is a glaucoma; is a arthropathy; is a Ectopia Lentis; is a Growth Disorders
Evidence codes: ISO sequence orthology

Genes annotated directly (1):
- Fbn1 (fibrillin 1): ISO from OMIM; ISO from ClinVar PMID:10464652
